GO term: cytokine receptor binding
Species: Xenopus tropicalis
Database: Gene Ontology annotations
Description: Binding to a cytokine receptor.
Identifier: GO:0005126
Synonyms: hematopoietin/interferon-class (D200-domain) cytokine receptor binding
Parent terms: is a signaling receptor binding
Child terms with annotated genes: ciliary neurotrophic factor receptor binding (4); erythropoietin receptor binding (1); granulocyte colony-stimulating factor receptor binding (1); growth hormone receptor binding (6); type II interferon receptor binding (1); interleukin-6 receptor binding (1); interleukin-12 receptor binding (2); leukemia inhibitory factor receptor binding (1); interleukin-1 receptor binding (3); macrophage colony-stimulating factor receptor binding (1); transforming growth factor beta receptor binding (7); neurotrophin receptor binding (5); vascular endothelial growth factor receptor binding (6); stem cell factor receptor binding (1); tumor necrosis factor receptor superfamily binding (28); chemokine receptor binding (29); interleukin-27 receptor binding (1)
Aspect: molecular function
Evidence codes: IBA biological aspect of ancestor; IEA electronic annotation

Genes annotated directly: enables, IEA (7):
- LOC116407943 (uncharacterized LOC116407943)
- il21 (interleukin 21)
- ifn4 (type I intron-contaning interferon 4)
- LOC116408033 (interferon omega-1-like)
- LOC116407924 (interferon alpha-3-like)
- il15 (interleukin 15)
- LOC116407923 (interferon alpha-4-like)

Genes annotated directly: enables, IBA (6):
- cish (cytokine inducible SH2 containing protein)
- socs3 (suppressor of cytokine signaling 3)
- socs2 (suppressor of cytokine signaling 2)
- LOC108647342 (suppressor of cytokine signaling 1)
- socs3l (suppressor of cytokine signaling 3-Like)
- socs1 (suppressor of cytokine signaling 1)

Further genes annotated to more specific terms (94):
amh, bdnf, cadm4, ccl14, ccl19, ccl20, ccl20.2, ccl20a, ccl25, ccl27, ccl28, ccl4, ccl5, cd40lg, clcf1, cntf, csf3, cxcl10, cxcl11, cxcl12, cxcl13, cxcl14, cxcl16, cxcl2, cxcl8a,
cxcl8a.2, cxcl8b, cxcl8b.2, cxcl9, ebi3, eda, epo, faslg, gh1, gh2, ifng, il12b, il1b, il34, il6, jak1, jak2, jak3, kitlg, lefty1, lif, lifr, LOC100490971, LOC100491460, LOC100493779,
LOC100493914, LOC101733569, LOC105946710, LOC105946938, LOC116409784, lta, ltb, nes, ngf, ntf3, ntf4, osmr, pdcl3, ppip5k1, siva1, tgfb1, tgfb2, tgfbr2, tgfbr2l, tgfbr3, tnf, tnfsf10, tnfsf10l, tnfsf11, tnfsf12,
tnfsf13, tnfsf13b, tnfsf14, tnfsf15, tnfsf8, traf1, traf2, traf3, traf4, traf5, traf6, trim37, tyk2, vegfa, vegfb, vegfc, vegfd, XB22061511, xcl1
